Organism: Homo sapiens
Source: Harmonizome dataset GO Biological Process Annotations 2023
Set type: biological process
Association: gene-biological process associations from curated gene annotations
Measurement: association by literature curation

Genes (2):
MYOC, NRG1

Gene list: ERBB2-ERBB3 signaling pathway
A series of molecular signals initiated by binding of a ligand to a ERBB3 receptor on the surface of a cell, followed by transmission of the signal by a heterodimeric complex of ERBB2 and ERBB3. ERBB2, which does not bind any known ligand, is activated through formation of a heterodimer with another ligand-activated ERBB family member such as ERBB3. ERBB3 also has impaired kinase activity and relies on ERBB2 for activation and signal transmission. (Gene Ontology, GO_0038133)
Link: http://amigo.geneontology.org/amigo/term/GO_0038133
